Organism: Gallus gallus
Source: Gene Ontology annotations
Aspect: molecular function
Evidence codes: IBA biological aspect of ancestor; IEA electronic annotation

Genes annotated directly (2):
- CD36 (CD36 molecule): enables, IBA; IEA
- MEGF10 (multiple EGF like domains 10): enables, IBA; IEA

Genes annotated directly: enables, IBA (17):
SCARB1, A0A8V0XCV0, PRSS12, CD163L, A0A8V1A5B4, SCARA5, LOC121113258, A0A8V0XCP8, A0A8V0X3M9, A0A8V0ZNN7, A0A8V0XCF9, MEGF11, SCARI94, A0A8V0X8M6, A0A8V1AKJ4, A0A8V0ZZW0, LOC107053766

Genes annotated directly: enables, IEA; IBA (5):
LOC424998 MEGF6 SCARB2 SCARF1 SCARF2

Genes annotated directly: enables, IEA (8):
ACKR3, ACKR4, CCR9, ENDOU, ENPP2, STAB1, STAB2, VTN

GO term: scavenger receptor activity
Combining with any modified low-density lipoprotein (LDL) or other polyanionic ligand and delivering the ligand into the cell via endocytosis. Ligands include acetylated and oxidized LDL, Gram-positive and Gram-negative bacteria, apoptotic cells, amyloid-beta fibrils, and advanced glycation end products (AGEs).
Identifier: GO:0005044
Parent terms: is a cargo receptor activity
